Organism: Homo sapiens
Source: ChEA3 tissue library, lymphatic
Content: genes co-expressed with the factor in samples of this tissue

Co-expressed genes (300):
ZNF225, ZNF283, CTD-2192J16.17, ZNF461, TUBD1, ZNF143, TUT4, TCEANC, ZFP82, ZFP14, NFX1, TRMT2B, ILDR1, ZNF226, NME6, ZFP30, ZNF570, DOC2A, ZNF257, MIER1, UPF2, CATSPER2, THOC5, ZNF236, ZNF490,
SYT5, ACOXL, RP11-307A17.2, ELMOD3, FBXO48, RAD51C, ZNF250, TFAP4, LYRM7, ZNF227, TSLIG2, NRIP2, PPP1R21, ZNF439, DEPDC5, NUP88, RP11-286N22.8, ZNF234, HYLS1, KATNAL2, FAM221A, ZNF713, TRMT10B, ZNF852, ZNF586,
HAUS3, CYB5R4, RUNDC1, PGM5P2, ZNF382, SRRM1, PARP11, TRPM7, TMEM131L, ZNF549, CMSS1, RFX3, TRAF3IP2, RP11-2I17.1, ZNF253, CBFA2T2, METTL21A, COX19, PCYT1B, ZNF235, CTD-2369P2.10, ZSCAN29, TMEM156, ZNF791, RP11-468E2.4,
PDE6B, SPIN2A, ZNF559, CNGB1, USP37, SH2D3A, RASL10B, CNTRL, ZNF780B, KCNH8, MRPL42, ZNF26, ZNF430, DYM, ZNF45, SNAPC3, MED17, ZNF793, CYP20A1, BEND5, MSH3, CTD-2521M24.4, TNNT2, RNF41, TBCK,
ALG11, ITSN2, ZFP37, DMTF1, RABEP1, PAPOLG, ZRANB3, HELQ, CECR2, RP11-74M13.4, SUPT20H, EFHB, CIDECP1, GTPBP10, ZNF273, BCAS4, KRABD5, PTCD3, MPPE1, CHEK2, RP11-762I7.5, LRRC56, CEP135, PPIL6, FUBP1,
TRIM38, GON4L, ATF7IP, KDM4C, GFAP, TDRD3, FAM204A, TBC1D7, AC010287.1, SYNRG, NEMF, NIPAL3, ZNF766, ARMC9, CHURC1-FNTB, RBM41, AMN1, RNPC3, GALR1, NEMP2, ZNF141, CARF, SAG, CRLF3, ZNF567,
FSAF1, LLNLF-187D8.1, ZNF714, MREG, SLC4A1AP, ZNF420, COL28A1, ICA1L, ZNF576, ZNF875, FAM13B, TSLIG1, ZC3H8, UGT8, TCEANC2, PACRGL, KLHL30, FIP1L1, ACAP1, MISO1, ZNF493, ZNF506, MAP3K9, SLC16A7, ZMYM6,
RP5-1000K24.2, ZNF814, ZFP42, GFI1B, PTPRO, COA1, SCAPER, NSMCE2, ZNF335, ZBTB49, ZNF737, ZNF654, ZNF621, PTGR2, ATP6V0A2, TRIM72, HAUS8, MGAT4C, ZBTB8B, RBM34, RBAK, RBM39, THAP5, GUSBP3, ZNF568,
RXFP1, PRPH, DCP1B, THRAP3, HEMK1, ANKHD1, SHISAL2A, UBR2, VPS33A, FAM227A, MILR1, SMAD2, DNAJC24, TRNAU1AP, NUBPL, PEX1, LENG1, ZNF726, YWHAQP5, CTC-281F24.3, CA6, ADAMTSL3, HYPK, MIOS, ZNF708,
SP100, HACE1, ANKRD44, RP11-393I2.2, CAPRIN2, NKAP, FAM228B, CHD2, SMIM5, MAP1LC3C, EMSY, PHF20, SPSB4, HNRNPA1P54, DAPK2, TTYH1, TAS2R4, CYSLTR1, METTL4, LOC102724594, ZNF721, MYCBP2, BNIP3P28, SLC35E3, ZNF431,
ZNF880, TGS1, ILKAP, SYCP3, TERF2, LA16C-431H6.6, DDX6, DDX50P1, RP11-503N18.5, N4BP2L2, ZMYM5, RP11-386I23.1, POLR2J2, ZNF7, GRIN2C, UBR1, ZNF540, AIMP1, VCPIP1, MOK, ANKRD23, ZNF530, RIC3, SLC5A5, ZNF836,
ASTN2, ABRAXAS1, ZNF599, ATP2B1, PCDHA4, RP1-130H16.18, DOCK11, DALRD3, CCDC154, CCDC163, RTTN, OLA1P3, PMF1-BGLAP, DCLRE1C, SECISBP2, EIF1, RP11-449H3.3, MYSM1, CTDSPL2, TRIM73, C10orf95, EFCAB5, ARID1A, RP11-44F14.1, RP11-1016B18.1

Transcription factor: ZNF136 (zinc finger protein 136)
